Organism: Rattus norvegicus
Source: miEAA, miRWalk GO mature

microRNAs (16):
rno-let-7a-5p, rno-let-7b, rno-let-7b-5p, rno-let-7c-5p, rno-let-7d-3p, rno-let-7i, rno-let-7i-5p, rno-miR-129-5p, rno-miR-138-5p, rno-miR-185-5p, rno-miR-223-3p, rno-miR-320-3p, rno-miR-338-3p, rno-miR-382-5p, rno-miR-494-3p, rno-miR-92a-3p

microRNA set: GO0070307 lens fiber cell development
